Organism: Drosophila melanogaster
Source: FlyEnrichr library GO Biological Process 2018
Set type: genes annotated to a Gene Ontology biological process

Genes (98):
Gprk1, if, alph, CycE, dpy, Cbl, Dok, Gug, mew, Gprk2, Mbs, tnc, RasGAP1, Pka-C3, disco-r, Gclc, magu, EcR, Axn, Phm, ebi, fuss, spen, Chd1, Med,
zip, Su(H), Stim, Src42A, Stat92E, tsh, cos, msk, p115, RhoGEF2, Wnt6, Pcyt1, Timp, mor, rho, Mad, spi, caup, Pal1, trc, Btk, Rok, Zyx, cmb, l(2)gd1,
kn, Su(var)3-3, Snr1, Poxn, Hr51, vri, drk, fru, Trl, sog, tay, dsh, Dad, Cul3, net, jing, frc, MYPT-75D, Drak, sqh, bib, nw, Bap170, Mrtf, cv-2,
zld, hyx, fbl, zfh2, Pka-C1, fry, heph, tok, mam, Lpt, sno, Lpin, S6kII, dpp, CG6191, Socs36E, tow, hh, cv-c, osa, Ras85D, cv-d, cnk

Gene list: unk
